Phenotype: multiple shmoo formation
Species: Schizosaccharomyces pombe
Database: PomBase single-locus phenotype annotations
Description: A cellular process phenotype in which a cell forms two or more shmoos, usually in succession, without fusing with a partner cell. Cell fusion may or may not subsequently occur.
Identifier: FYPO:0006504
Synonyms: formation of multiple mating projections; formation of multiple shmoos; multiple mating projection assembly
Parent terms: is a abnormal shmoo formation

Genes whose perturbation gives this phenotype (2):
- ras1 (GTPase Ras1): ras1-val17 (amino_acid_mutation, Not assayed or wild type, microscopy) PMID:24147005; ras1-Q66L (amino_acid_mutation, Not assayed or wild type, microscopy) PMID:24147005
- gap1 (GTPase-activating protein Gap1): gap1delta (deletion, microscopy) PMID:29453312; gap1delta (deletion, microscopy) PMID:24147005
